Set: regulation of synapse organization (GO:0050807)
Species: Caenorhabditis elegans
Database: WormEnrichr library Coexpression Predicted GO Biological Process 2018
Set type: genes predicted for the term from their co-expression with genes already linked to it

Genes (200):
fos-1, ceh-31, cdk-14, unc-47, glr-1, magi-1, tbc-16, syd-1, snx-27, egl-2, ifta-2, zfh-2, dop-5, camt-1, lgc-39, ckk-1, snt-4, rrc-1, ceh-34, glr-5, lad-2, unc-6, hif-1, ift-20, unc-103,
unc-70, feh-1, uig-1, dyf-6, nab-1, twk-43, gsa-1, che-2, plc-1, rhgf-2, klc-2, jph-1, gbb-1, dma-1, sng-1, jbts-14, jnk-1, pde-1, asd-2, acy-2, mdl-1, osm-12, unc-44, tag-180, unc-77,
smp-1, unc-83, eat-16, toca-1, unc-14, npr-23, mab-9, unc-80, ikb-1, che-13, unc-73, tbx-2, jac-1, lit-1, madd-2, sup-12, cpna-5, C56G2.4, ags-3, unc-94, dyf-2, rbf-1, zag-1, unc-10, zfp-1,
mec-2, sup-37, daf-4, daf-10, unc-43, ceh-22, trk-1, gar-2, sfrp-1, marc-5, plx-2, gar-3, spc-1, unc-115, acy-1, rga-6, Y67D8C.9, pac-1, ric-19, aptf-1, lin-11, unc-3, gpa-7, F10E7.9, tpa-1,
sad-1, bug-1, hlh-30, F47G4.4, cgef-1, ptp-3, dyf-1, ptl-1, lgc-55, che-12, F26E4.3, clip-1, lgc-31, ast-1, unc-13, unc-26, unc-53, syg-1, arl-3, B0198.3, daf-19, atgp-1, twf-2, lev-1, gcy-22,
calf-1, mig-10, marc-4, sma-9, M03C11.1, slo-1, daf-5, ccep-290, unc-86, unc-41, dgk-1, unc-2, C17H11.6, rgs-1, exc-7, madd-4, cka-2, lim-7, unc-49, unc-31, bbs-2, egl-19, cmk-1, unc-16, lgc-20,
avr-14, twk-13, osm-5, lin-2, bbs-8, egl-30, dsh-1, vab-3, jkk-1, sem-4, unc-18, kin-29, lim-4, che-3, dyc-1, bbs-1, nhx-5, ldb-1, ceh-6, jmjd-3.1, dep-1, sol-1, unc-30, ccb-1, stn-1,
mapk-15, ckr-2, aex-3, unc-79, unc-9, ptb-1, lgc-4, syg-2, frm-3, abts-3, glc-3, qui-1, nca-2, cls-3, inpp-1, unc-36, svh-5, osm-6, exc-5, fmi-1, dyf-18, tol-1, mks-3, lrch-1, lin-59
